USHER SYNDROME, TYPE ID
Homo sapiens, DisGeNET, all sources

UMLS: C1832845
Class: Disease or Syndrome

Score 0.3 or more (2):
CDH23, PCDH15

Score 0.1 to 0.3 (3):
- SEC23B (SEC23 homolog B, COPII component)
- C10orf105 (chromosome 10 open reading frame 105)
- CDH23-AS1 (CDH23 antisense RNA 1)

Score below 0.1, mostly text-mined (3):
- ANK3 (ankyrin 3)
- GSTT2 (glutathione S-transferase theta 2 (gene/pseudogene))
- MMP11 (matrix metallopeptidase 11)
